Organism: Xenopus tropicalis
Source: Gene Ontology annotations
Aspect: biological process
Evidence codes: IBA biological aspect of ancestor; IEA electronic annotation; ISS sequence or structural similarity

Genes annotated directly (4):
- bop1 (BOP1 ribosomal biogenesis factor): acts upstream of or within, ISS; IEA | involved in, IBA
- pes1 (pescadillo ribosomal biogenesis factor 1): acts upstream of or within, ISS; IEA | involved in, IBA
- rpl35 (ribosomal protein L35): acts upstream of or within, IEA
- wdr12 (WD repeat domain 12): acts upstream of or within, ISS; IEA | involved in, IBA

Genes annotated directly: involved in, IBA (9):
ddx18, ftsj3, pak1ip1, ppan, rbm34, rpl7, rpl7l1, urb1, znhit6

Further genes annotated to more specific terms (2):
nol9 rpl37

GO term: maturation of LSU-rRNA from tricistronic rRNA transcript (SSU-rRNA, 5.8S rRNA, LSU-rRNA)
Any process involved in the maturation of a precursor Large SubUnit (LSU) ribosomal RNA (rRNA) molecule into a mature LSU-rRNA molecule from the pre-rRNA molecule originally produced as a tricistronic rRNA transcript that contains the Small Subunit (SSU) rRNA, 5.8S rRNA, and Large Subunit (LSU) in that order from 5' to 3' along the primary transcript.
Identifier: GO:0000463
Parent terms: is a maturation of LSU-rRNA
Child terms with annotated genes: cleavage in ITS2 between 5.8S rRNA and LSU-rRNA of tricistronic rRNA transcript (SSU-rRNA, 5.8S rRNA, LSU-rRNA) (2)
